# primary bacterial infectious disease

Organism: Homo sapiens
Source: Harmonizome dataset GWASdb SNP-Disease Associations
Set type: disease
Association: gene-disease associations by manual GWAS curation
Measurement: genetic association by data aggregation from genome-wide association and other genetic association studies

A bacterial infectious disease that results_in infection by bacteria as a result of their presence or activity within the normal, healthy host, and their intrinsic virulence is, in part, a necessary consequence of their need to reproduce and spread. (Human Disease Ontology, DOID_0050338)

Genes (121):
LACC1 CCDC122 TNFSF15 RIPK2 FILIP1 HLA-DQB1 SLC14A2 DYNC2H1 HLA-C HLA-DRA C2CD2 IL2RB HLA-DOB STXBP5 MATN4 CDH13 DCUN1D5 DSCAM PARD3B TAP2 ALS2CL DUSP14 ZFPM2 NAA60 SEPHS1
ZNF229 SPSB1 ARHGEF28 DHDDS VWA8 SH3GL2 MYO1D C6orf15 ASTN2 CHN1 RPS6KA4 HLA-DRB1 UPP2 CDC42BPG VARS2 IL23R AHCYL2 SPON1 FHIT GNG2 CD226 MECOM GFOD1 TRDN AKNAD1
ACBD6 DNAH11 NTNG1 ST6GALNAC3 OR2L13 BCL2L11 GALNT15 TSBP1 PTPRD XYLT1 NCKAP5 UBXN11 ANO2 SAMD4A BMPER UBASH3B ACTG1 KCNAB1 GABRB1 PLS1 RBL2 LOC100129620 SGIP1 COL12A1 SDK1
AKR1C3 ARAP2 FBLN1 NACC2 LRRC7 UBA6 ERBB4 KLF12 HUNK ATP2B4 PARD3 NPAS3 PLCG2 LEKR1 CSMD1 REPS2 VSTM2A SGMS1 SOX6 TMEM51 ZNF318 C17orf78 RAI14 NOD2 IGSF21
MAGI1 LRP1B GEMIN7 SCD5 KMT5C FGD6 MRRF EYA2 SLIT3 NEDD4 SLC24A3 GALNT13 DNAH8 BMAL1 LGMN CCDC148 LHFPL6 LRP2 RANBP3L ERP44 RBFOX1

Link: http://jjwanglab.org/gwasdb/gwasdb2/gwasdb2/go_trait/DOID:0050338
